Organism: Schizosaccharomyces pombe
Source: PomBase single-locus phenotype annotations (part 5 of 5)

Genes whose perturbation gives this phenotype, continued:
- SPOM_SPBC543.02C: SPBC543.02cdelta (deletion, cell growth assay) PMID:37787768
- SPOM_SPBC56F2.05C: SPBC56F2.05cdelta (deletion, cell growth assay) PMID:37787768
- SPOM_SPBC577.03C: nat9delta (deletion, cell growth assay) PMID:37787768
- SPOM_SPBC651.04 (uncharacterized protein): SPBC651.04delta (deletion, cell growth assay) PMID:37787768
- SPOM_SPBC685.03 (uncharacterized protein): SPBC685.03delta (deletion, cell growth assay) PMID:37787768
- SPOM_SPBC685.08: SPBC685.08delta (deletion, cell growth assay) PMID:37787768
- SPOM_SPBC713.09: SPBC713.09delta (deletion, cell growth assay) PMID:37787768
- SPOM_SPBC725.03: SPBC725.03delta (deletion, cell growth assay) PMID:37787768
- SPOM_SPBC776.06C: SPBC776.06cdelta (deletion, cell growth assay) PMID:37787768
- SPOM_SPBC800.14C: SPBC800.14cdelta (deletion, cell growth assay) PMID:37787768
- SPOM_SPBC83.16C: SPBC83.16cdelta (deletion, cell growth assay) PMID:37787768
- SPOM_SPBC887.08: SPBC887.08delta (deletion, cell growth assay) PMID:37787768
- SPOM_SPBC8D2.11: SPBC8D2.11delta (deletion, cell growth assay) PMID:37787768
- SPOM_SPBC8D2.16C: SPBC8D2.16cdelta (deletion, cell growth assay) PMID:37787768
- SPOM_SPBC8E4.04: SPBC8E4.04delta (deletion, cell growth assay) PMID:37787768
- SPOM_SPBCPT2R1.01C: SPBCPT2R1.01cdelta (deletion, cell growth assay) PMID:37787768
- SPOM_SPBP23A10.11C: SPBP23A10.11cdelta (deletion, cell growth assay) PMID:37787768
- SPOM_SPBP35G2.04C: SPBP35G2.04cdelta (deletion, cell growth assay) PMID:37787768
- SPOM_SPBP4H10.07: SPBP4H10.07delta (deletion, cell growth assay) PMID:37787768
- SPOM_SPBP4H10.12: SPBP4H10.12delta (deletion, cell growth assay) PMID:37787768
- SPOM_SPBP4H10.14C: SPBP4H10.14cdelta (deletion, cell growth assay) PMID:37787768
- SPOM_SPBP4H10.16C: SPBP4H10.16cdelta (deletion, cell growth assay) PMID:37787768
- SPOM_SPBP4H10.17C: SPBP4H10.17cdelta (deletion, cell growth assay) PMID:37787768
- SPOM_SPBP4H10.19C: cnx2delta (deletion, cell growth assay) PMID:37787768
- SPOM_SPBPB10D8.01: SPBPB10D8.01delta (deletion, cell growth assay) PMID:37787768
- SPOM_SPBPB10D8.07C: ssu4delta (deletion, cell growth assay) PMID:37787768
- SPOM_SPBPB21E7.11: SPBPB21E7.11delta (deletion, cell growth assay) PMID:37787768
- SPOM_SPBPB2B2.05: SPBPB2B2.05delta (deletion, cell growth assay) PMID:37787768
- SPOM_SPBPB2B2.07C: SPBPB2B2.07cdelta (deletion, cell growth assay) PMID:37787768
- SPOM_SPBPB2B2.14C: SPBPB2B2.14cdelta (deletion, cell growth assay) PMID:37787768
- SPOM_SPBPB2B2.19C: SPBPB2B2.19cdelta (deletion, cell growth assay) PMID:37787768
- SPOM_SPBPB7E8.02: SPBPB7E8.02delta (deletion, cell growth assay) PMID:37787768
- SPOM_SPBPB8B6.05C: SPBPB8B6.05cdelta (deletion, cell growth assay) PMID:37787768
- SPOM_SPBPJ4664.02: SPBPJ4664.02delta (deletion, cell growth assay) PMID:37787768
- SPOM_SPCC1020.07: SPCC1020.07delta (deletion, cell growth assay) PMID:37787768
- SPOM_SPCC11E10.09C: SPCC11E10.09cdelta (deletion, cell growth assay) PMID:37787768
- SPOM_SPCC1235.01: SPCC1235.01delta (deletion, cell growth assay) PMID:37787768
- SPOM_SPCC1259.16: SPCC1259.16delta (deletion, cell growth assay) PMID:37787768
- SPOM_SPCC126.11C: SPCC126.11cdelta (deletion, cell growth assay) PMID:37787768
- SPOM_SPCC126.12 (NGG1 interacting factor 3 family protein): SPCC126.12delta (deletion, cell growth assay) PMID:37787768
- SPOM_SPCC1393.12: SPCC1393.12delta (deletion, cell growth assay) PMID:37787768
- SPOM_SPCC13B11.02C: SPCC13B11.02cdelta (deletion, cell growth assay) PMID:37787768
- SPOM_SPCC13B11.03C: SPCC13B11.03cdelta (deletion, cell growth assay) PMID:37787768
- SPOM_SPCC1442.11C: SPCC1442.11cdelta (deletion, cell growth assay) PMID:37787768
- SPOM_SPCC1529.01: SPCC1529.01delta (deletion, cell growth assay) PMID:37787768
- SPOM_SPCC162.02C: SPCC162.02cdelta (deletion, cell growth assay) PMID:37787768
- SPOM_SPCC1620.12C: SPCC1620.12cdelta (deletion, cell growth assay) PMID:37787768
- SPOM_SPCC1672.09: SPCC1672.09delta (deletion, cell growth assay) PMID:37787768
- SPOM_SPCC1672.11C (P-type ATPase P5 type): SPCC1672.11cdelta (deletion, cell growth assay) PMID:37787768
- SPOM_SPCC16A11.03C: SPCC16A11.03cdelta (deletion, cell growth assay) PMID:37787768
- SPOM_SPCC16A11.15C: SPCC16A11.15cdelta (deletion, cell growth assay) PMID:37787768
- SPOM_SPCC1739.01: SPCC1739.01delta (deletion, cell growth assay) PMID:37787768
- SPOM_SPCC18.20: SPCC18.20delta (deletion, cell growth assay) PMID:37787768
- SPOM_SPCC188.14 (uncharacterized protein): SPCC188.14delta (deletion, cell growth assay) PMID:37787768
- SPOM_SPCC191.01: SPCC191.01delta (deletion, cell growth assay) PMID:37787768
- SPOM_SPCC191.05C: SPCC191.05cdelta (deletion, cell growth assay) PMID:37787768
- SPOM_SPCC191.10: SPCC191.10delta (deletion, cell growth assay) PMID:37787768
- SPOM_SPCC1919.07: SPCC1919.07delta (deletion, cell growth assay) PMID:37787768
- SPOM_SPCC24B10.03: SPCC24B10.03delta (deletion, cell growth assay) PMID:37787768
- SPOM_SPCC285.04 (transthyretin/hydroxyisourate hydrolase domain-containing protein): SPCC285.04delta (deletion, cell growth assay) PMID:37787768
- SPOM_SPCC285.05: SPCC285.05delta (deletion, cell growth assay) PMID:37787768
- SPOM_SPCC306.11: SPCC306.11delta (deletion, cell growth assay) PMID:37787768
- SPOM_SPCC320.06: SPCC320.06delta (deletion, cell growth assay) PMID:37787768
- SPOM_SPCC330.03C: SPCC330.03cdelta (deletion, cell growth assay) PMID:37787768
- SPOM_SPCC330.07C: SPCC330.07cdelta (deletion, cell growth assay) PMID:37787768
- SPOM_SPCC417.11C: SPCC417.11cdelta (deletion, cell growth assay) PMID:37787768
- SPOM_SPCC417.12: SPCC417.12delta (deletion, cell growth assay) PMID:37787768
- SPOM_SPCC417.16: SPCC417.16delta (deletion, cell growth assay) PMID:37787768
- SPOM_SPCC4B3.06C: SPCC4B3.06cdelta (deletion, cell growth assay) PMID:37787768
- SPOM_SPCC4B3.13: SPCC4B3.13delta (deletion, cell growth assay) PMID:37787768
- SPOM_SPCC4G3.03: SPCC4G3.03delta (deletion, cell growth assay) PMID:37787768
- SPOM_SPCC4G3.12C: SPCC4G3.12cdelta (deletion, cell growth assay) PMID:37787768
- SPOM_SPCC550.08: SPCC550.08delta (deletion, cell growth assay) PMID:37787768
- SPOM_SPCC569.01C: SPCC569.01cdelta (deletion, cell growth assay) PMID:37787768
- SPOM_SPCC569.02C: SPCC569.02cdelta (deletion, cell growth assay) PMID:37787768
- SPOM_SPCC569.05C: SPCC569.05cdelta (deletion, cell growth assay) PMID:37787768
- SPOM_SPCC569.06: SPCC569.06delta (deletion, cell growth assay) PMID:37787768
- SPOM_SPCC569.07: SPCC569.07delta (deletion, cell growth assay) PMID:37787768
- SPOM_SPCC569.09: SPCC569.09delta (deletion, cell growth assay) PMID:37787768
- SPOM_SPCC576.17C: SPCC576.17cdelta (deletion, cell growth assay) PMID:37787768
- SPOM_SPCC584.03C: SPCC584.03cdelta (deletion, cell growth assay) PMID:37787768
- SPOM_SPCC584.16C: SPCC584.16cdelta (deletion, cell growth assay) PMID:37787768
- SPOM_SPCC594.02C: SPCC594.02cdelta (deletion, cell growth assay) PMID:37787768
- SPOM_SPCC5E4.10C: saf6delta (deletion, cell growth assay) PMID:37787768
- SPOM_SPCC613.01: SPCC613.01delta (deletion, cell growth assay) PMID:37787768
- SPOM_SPCC613.02: SPCC613.02delta (deletion, cell growth assay) PMID:37787768
- SPOM_SPCC622.01C: SPCC622.01cdelta (deletion, cell growth assay) PMID:37787768
- SPOM_SPCC622.15C: SPCC622.15cdelta (deletion, cell growth assay) PMID:37787768
- SPOM_SPCC63.06: wdr89delta (deletion, cell growth assay) PMID:37787768
- SPOM_SPCC63.13: SPCC63.13delta (deletion, cell growth assay) PMID:37787768
- SPOM_SPCC645.12C: SPCC645.12cdelta (deletion, cell growth assay) PMID:37787768
- SPOM_SPCC663.09C: SPCC663.09cdelta (deletion, cell growth assay) PMID:37787768
- SPOM_SPCC663.18: SPCC663.18delta (deletion, cell growth assay) PMID:37787768
- SPOM_SPCC70.08C (methyltransferase): SPCC70.08cdelta (deletion, cell growth assay) PMID:37787768
- SPOM_SPCC736.02: SPCC736.02delta (deletion, cell growth assay) PMID:37787768
- SPOM_SPCC757.02C: SPCC757.02cdelta (deletion, cell growth assay) PMID:37787768
- SPOM_SPCC757.04: SPCC757.04delta (deletion, cell growth assay) PMID:37787768
- SPOM_SPCC757.11C: SPCC757.11cdelta (deletion, cell growth assay) PMID:37787768
- SPOM_SPCC777.02: SPCC777.02delta (deletion, cell growth assay) PMID:37787768
- SPOM_SPCC777.06C: SPCC777.06cdelta (deletion, cell growth assay) PMID:37787768
- SPOM_SPCC777.17C (mitochondrial ribosomal protein subunit L9): SPCC777.17cdelta (deletion, cell growth assay) PMID:37787768
- SPOM_SPCC794.03: SPCC794.03delta (deletion, cell growth assay) PMID:37787768
- SPOM_SPCC794.04C: SPCC794.04cdelta (deletion, cell growth assay) PMID:37787768
- SPOM_SPCC794.06: SPCC794.06delta (deletion, cell growth assay) PMID:37787768
- SPOM_SPCC794.16: SPCC794.16delta (deletion, cell growth assay) PMID:37787768
- SPOM_SPCC895.08C: SPCC895.08cdelta (deletion, cell growth assay) PMID:37787768
- SPOM_SPCP20C8.01C (uncharacterized protein): SPCP20C8.01cdelta (deletion, cell growth assay) PMID:37787768
- SPOM_SPCP20C8.02C: SPCP20C8.02cdelta (deletion, cell growth assay) PMID:37787768
- SPOM_SPCPB1C11.03: SPCPB1C11.03delta (deletion, cell growth assay) PMID:37787768
- SPOM_SPNCRNA.1088: SPNCRNA.1088+ (wild_type, Overexpression, cell growth assay) PMID:34984977
- SPOM_SPNCRNA.1670: SPNCRNA.1670delta (deletion, cell growth assay) PMID:34984977
- SPOM_SPNCRNA.388: SPNCRNA.388(75-1575) (partial_nucleotide_deletion, Overexpression, cell growth assay) PMID:34984977
- SPOM_SPNCRNA.90: SPNCRNA.90+ (wild_type, Overexpression, cell growth assay) PMID:34984977
- SPOM_SPNCRNA.934: SPNCRNA.934+ (wild_type, Overexpression, cell growth assay) PMID:34984977
- spp27: spp27delta (deletion, cell growth assay) PMID:37787768
- spt2 (histone H3-H4 chaperone Spt2): spt2delta (deletion, cell growth assay) PMID:37787768
- spt6: spt6delta (deletion, cell growth assay) PMID:37787768
- sre1: sre1delta (deletion, cell growth assay) PMID:37787768
- sre2 (membrane-tethered transcription factor): sre2delta (deletion, cell growth assay) PMID:37787768
- sro1: sro1delta (deletion, cell growth assay) PMID:37787768
- sro7: sro7delta (deletion, cell growth assay) PMID:37787768
- srp1: srp1delta (deletion, cell growth assay) PMID:37787768
- sry1: sry1delta (deletion, cell growth assay) PMID:37787768
- ssa2: ssa2delta (deletion, cell growth assay) PMID:37787768
- ssd1: ssd1delta (deletion, cell growth assay) PMID:37787768
- ssd2: ssd2delta (deletion, cell growth assay) PMID:37787768
- ssl1 (transcription factor TFIIH complex subunit Ssl1): ssl1delta (deletion, cell growth assay) PMID:37787768
- ssn6: ssn6delta (deletion, cell growth assay) PMID:37787768
- ssp2: ssp2delta (deletion, cell growth assay) PMID:37787768
- sst2: sst2delta (deletion, cell growth assay) PMID:37787768
- sst6: sst6delta (deletion, cell growth assay) PMID:37787768
- ssu72: ssu72delta (deletion, cell growth assay) PMID:37787768
- stb3: stb3delta (deletion, cell growth assay) PMID:37787768
- stc1: stc1delta (deletion, cell growth assay) PMID:37787768
- ste20 (target of rapamycin complex 2 subunit ste20): ste20delta (deletion, cell growth assay) PMID:37787768
- stg1: stg1delta (deletion, cell growth assay) PMID:37787768
- sti1: sti1delta (deletion, cell growth assay) PMID:37787768
- stm1: stm1delta (deletion, cell growth assay) PMID:37787768
- stp1 (protein tyrosine phosphatase Stp1): stp1delta (deletion, cell growth assay) PMID:37787768
- str3: str3delta (deletion, cell growth assay) PMID:37787768
- sts5: sts5delta (deletion, cell growth assay) PMID:37787768
- stt4: stt4delta (deletion, cell growth assay) PMID:37787768
- sul2: sul2delta (deletion, cell growth assay) PMID:37787768
- sur2: sur2delta (deletion, cell growth assay) PMID:37787768
- svf1: svf1delta (deletion, cell growth assay) PMID:37787768
- svf2: svf2delta (deletion, cell growth assay) PMID:37787768
- swc2: swc2delta (deletion, cell growth assay) PMID:37787768
- swc3: swc3delta (deletion, cell growth assay) PMID:37787768
- swc5: swc5delta (deletion, cell growth assay) PMID:37787768
- swd22: swd22delta (deletion, cell growth assay) PMID:37787768
- swi10: swi10delta (deletion, cell growth assay) PMID:37787768
- swi3: swi3delta (deletion, cell growth assay) PMID:37787768
- swi5: swi5delta (deletion, cell growth assay) PMID:37787768
- swi6: swi6delta (deletion, cell growth assay) PMID:37787768
- swr1: swr1delta (deletion, cell growth assay) PMID:37787768
- sws1: sws1delta (deletion, cell growth assay) PMID:37787768
- sxa1: sxa1delta (deletion, cell growth assay) PMID:37787768
- syj1: syj1delta (deletion, cell growth assay) PMID:37787768
- syp1: syp1delta (deletion, cell growth assay) PMID:37787768
- syt22: syt22delta (deletion, cell growth assay) PMID:37787768
- tal1: tal1delta (deletion, cell growth assay) PMID:37787768
- tam12: tam12delta (deletion, cell growth assay) PMID:37787768
- tam5 (protein tam5): tam5delta (deletion, cell growth assay) PMID:37787768
- tam8: tam8delta (deletion, cell growth assay) PMID:37787768
- tan1: tan1delta (deletion, cell growth assay) PMID:37787768
- tbc13: tbc13delta (deletion, cell growth assay) PMID:37787768
- tcb1: tcb1delta (deletion, cell growth assay) PMID:37787768
- tcb2: tcb2delta (deletion, cell growth assay) PMID:37787768
- tcb3: tcb3delta (deletion, cell growth assay) PMID:37787768
- tcd1: tcd1delta (deletion, cell growth assay) PMID:37787768
- tcg1: tcg1delta (deletion, cell growth assay) PMID:37787768
- tea1: tea1delta (deletion, cell growth assay) PMID:37787768
- tea2: tea2delta (deletion, cell growth assay) PMID:37787768
- tea3: tea3delta (deletion, cell growth assay) PMID:37787768
- tea4: tea4delta (deletion, cell growth assay) PMID:37787768
- tea5: tea5delta (deletion, cell growth assay) PMID:37787768
- tef101: tef101delta (deletion, cell growth assay) PMID:37787768
- tef103: tef103delta (deletion, cell growth assay) PMID:37787768
- ten1: ten1delta (deletion, cell growth assay) PMID:37787768
- tfs1: tfs1delta (deletion, cell growth assay) PMID:34984977; tfs1delta (deletion, cell growth assay) PMID:37787768
- tgd1: gal102delta (deletion, cell growth assay) PMID:37787768
- tgs1: tgs1delta (deletion, cell growth assay) PMID:37787768
- the13: the13delta (deletion, cell growth assay) PMID:37787768
- the4: the4delta (deletion, cell growth assay) PMID:37787768
- thi2: thi2delta (deletion, cell growth assay) PMID:37787768
- thi4: thi4delta (deletion, cell growth assay) PMID:37787768
- thi5 (DNA-binding transcription factor Thi5): thi5delta (deletion, cell growth assay) PMID:37787768
- thi9 (plasma membrane thiamine/proton high affinity transmembrane transporter Thi9): thi9delta (deletion, cell growth assay) PMID:37787768
- tho3: tho3delta (deletion, cell growth assay) PMID:37787768
- tho4: tho4delta (deletion, cell growth assay) PMID:37787768
- tif308: tif308delta (deletion, cell viability assay) PMID:34984977
- tif310: tif310delta (deletion, cell viability assay) PMID:34984977
- tif452: tif452delta (deletion, cell growth assay) PMID:37787768
- tif51: tif51delta (deletion, cell growth assay) PMID:37787768
- tif512: tif512delta (deletion, cell growth assay) PMID:37787768
- tim11: tim11delta (deletion, cell growth assay) PMID:37787768
- tim15: zim17delta (deletion, cell growth assay) PMID:37787768
- tim18 (TIM22 inner membrane protein import complex and succinate dehydrogenase (SDH) anchor subunit Tim18): sdh4delta (deletion, cell growth assay) PMID:37787768
- tim21: tim21delta (deletion, cell growth assay) PMID:37787768
- tim8: tim8delta (deletion, cell growth assay) PMID:37787768
- tip1: tip1delta (deletion, cell growth assay) PMID:37787768
- tip41: tip41delta (deletion, cell growth assay) PMID:37787768
- tit1: tit1delta (deletion, cell growth assay) PMID:37787768
- tlg2: tlg2delta (deletion, cell growth assay) PMID:37787768
- tma20: tma20delta (deletion, cell growth assay) PMID:37787768
- tma22: tma22delta (deletion, cell growth assay) PMID:37787768
- tms1: tms1delta (deletion, cell growth assay) PMID:37787768
- toc1: toc1delta (deletion, cell growth assay) PMID:37787768
- toe4: toe4delta (deletion, cell growth assay) PMID:37787768
- tom6 (uncharacterized protein): tom6delta (deletion, cell growth assay) PMID:37787768
- tom7: tom7delta (deletion, cell growth assay) PMID:37787768
- tom70: tom70delta (deletion, cell growth assay) PMID:37787768
- tor1: tor1delta (deletion, cell viability assay) PMID:34984977
- tpp1: tpp1delta (deletion, cell viability assay) PMID:34984977; tpp1delta (deletion, cell growth assay) PMID:37787768
- tps2: tps2delta (deletion, cell growth assay) PMID:37787768
- tra1: tra1delta (deletion, cell growth assay) PMID:37787768
- tre1: tre1delta (deletion, cell growth assay) PMID:37787768
- trk2: trk2delta (deletion, cell growth assay) PMID:37787768
- trm1: trm1delta (deletion, cell growth assay) PMID:37787768
- trm10: trm10delta (deletion, cell growth assay) PMID:37787768
- trm11: trm11delta (deletion, cell growth assay) PMID:37787768
- trm112 (methyltransferase complex regulatory subunit Trm112): trm112delta (deletion, cell growth assay) PMID:37787768
- trm13: trm13delta (deletion, cell growth assay) PMID:37787768
- trm140: trm140delta (deletion, cell growth assay) PMID:37787768
- trm44: trm44delta (deletion, cell growth assay) PMID:37787768
- trm5: trm5delta (deletion, cell growth assay) PMID:37787768
- trm6: trm6delta (deletion, cell growth assay) PMID:37787768
- trm61: trm61delta (deletion, cell growth assay) PMID:37787768
- trm732: trm732delta (deletion, cell growth assay) PMID:37787768
- trm734: trm734delta (deletion, cell growth assay) PMID:37787768
- trm8: trm8delta (deletion, cell growth assay) PMID:37787768
- trm82: trm82delta (deletion, cell growth assay) PMID:37787768
- trp1322: trp1322delta (deletion, cell growth assay) PMID:37787768
- trp663: trp663delta (deletion, cell growth assay) PMID:37787768
- trs8501: trs8501delta (deletion, cell growth assay) PMID:37787768
- trx1: trx1delta (deletion, cell growth assay) PMID:37787768
- trx2: trx2delta (deletion, cell growth assay) PMID:37787768
- tsc1: tsc1delta (deletion, cell growth assay) PMID:37787768
- tsc2: tsc2delta (deletion, cell growth assay) PMID:37787768
- tsf1: tsf1delta (deletion, cell growth assay) PMID:37787768
- tsr401: tsr401delta (deletion, cell growth assay) PMID:37787768
- tum1: tum1delta (deletion, cell growth assay) PMID:37787768
- tup11: tup11delta (deletion, cell growth assay) PMID:37787768
- tup12: tup12delta (deletion, cell growth assay) PMID:37787768
- tvp15: tvp15delta (deletion, cell growth assay) PMID:37787768
- txl1: txl1delta (deletion, cell growth assay) PMID:37787768
- uap1: uap1delta (deletion, cell growth assay) PMID:37787768
- uba42: uba42delta (deletion, cell growth assay) PMID:37787768
- ubc14: ubc14delta (deletion, cell growth assay) PMID:37787768
- ubc16: pex4delta (deletion, cell growth assay) PMID:37787768
- ubc6: ubc6delta (deletion, cell growth assay) PMID:37787768
- ubc7: ubc7delta (deletion, cell growth assay) PMID:37787768
- ubc8: ubc8delta (deletion, cell growth assay) PMID:37787768
- ubi1: ubi1delta (deletion, cell growth assay) PMID:37787768
- ubi2: ubi2delta (deletion, cell growth assay) PMID:37787768
- ubi3: ubi3delta (deletion, cell growth assay) PMID:37787768
- ubi4: ubi4delta (deletion, cell growth assay) PMID:37787768
- ubp1: ubp1delta (deletion, cell growth assay) PMID:37787768
- ubp14 (ubiquitin hydrolase Ubp14): ubp14delta (deletion, cell growth assay) PMID:37787768
- ubp3: ubp3delta (deletion, cell growth assay) PMID:37787768
- ubp5: ubp5delta (deletion, cell growth assay) PMID:37787768
- ubp6: ubp6delta (deletion, cell growth assay) PMID:37787768
- ubp7: ubp7delta (deletion, cell growth assay) PMID:37787768
- ubp8: ubp8delta (deletion, cell growth assay) PMID:37787768
- ubr1: ubr1delta (deletion, cell growth assay) PMID:37787768
- ubr11 (ubiquitin-protein ligase E3 Ubr11): ubr11delta (deletion, cell growth assay) PMID:37787768
- uch1: uch1delta (deletion, cell growth assay) PMID:37787768
- uch2: uch2delta (deletion, cell growth assay) PMID:37787768
- uck2: uck2delta (deletion, cell growth assay) PMID:37787768
- ucp6: ucp6delta (deletion, cell growth assay) PMID:37787768
- uds1: uds1delta (deletion, cell growth assay) PMID:37787768
- ufd2: ufd2delta (deletion, cell growth assay) PMID:37787768
- uge1: uge1delta (deletion, cell growth assay) PMID:37787768
- ung1: ung1delta (deletion, cell growth assay) PMID:37787768
- upf1: upf1delta (deletion, cell growth assay) PMID:37787768
- upf2: upf2delta (deletion, cell growth assay) PMID:37787768
- upf3: upf3delta (deletion, cell growth assay) PMID:37787768
- ura5 (orotate phosphoribosyltransferase Ura5): ura5delta (deletion, cell growth assay) PMID:37787768
- urg1: urg1delta (deletion, cell growth assay) PMID:37787768
- urg2: urg2delta (deletion, cell growth assay) PMID:37787768
- urg3: urg3delta (deletion, cell growth assay) PMID:37787768
- urh1: urh1delta (deletion, cell growth assay) PMID:37787768
- uro1: uro1delta (deletion, cell growth assay) PMID:37787768
- utp16: utp16delta (deletion, cell growth assay) PMID:37787768
- utp502: utp502delta (deletion, cell growth assay) PMID:37787768
- uve1: uve1delta (deletion, cell growth assay) PMID:37787768
- vac14: vac14delta (deletion, cell growth assay) PMID:37787768
- vac8: vac8delta (deletion, cell growth assay) PMID:37787768
- vam6: vam6delta (deletion, cell growth assay) PMID:37787768
- vba2: vba2delta (deletion, cell growth assay) PMID:37787768
- vcx1: vcx1delta (deletion, cell growth assay) PMID:37787768
- vid27: vid27delta (deletion, cell growth assay) PMID:37787768
- vms1: vms1delta (deletion, cell growth assay) PMID:37787768
- vps11: vps11delta (deletion, cell growth assay) PMID:37787768
- vps1301: vps1301delta (deletion, cell growth assay) PMID:37787768
- vps16: vps16delta (deletion, cell growth assay) PMID:37787768
- vps17: vps17delta (deletion, cell growth assay) PMID:37787768
- vps3 (GTPase regulator Vps3): vps3delta (deletion, cell growth assay) PMID:37787768
- vps32: vps32delta (deletion, cell growth assay) PMID:37787768
- vps36 (ESCRT-II subunit protein VPS36): vps36delta (deletion, cell growth assay) PMID:37787768
- vps38: vps38delta (deletion, cell growth assay) PMID:37787768
- vps5: vps5delta (deletion, cell growth assay) PMID:37787768
- vps55: vps55delta (deletion, cell growth assay) PMID:37787768
- vps60: vps60delta (deletion, cell growth assay) PMID:37787768
- vtc4: vtc4delta (deletion, cell growth assay) PMID:37787768
- wdr21: wdr21delta (deletion, cell growth assay) PMID:37787768
- wdr44: wdr44delta (deletion, cell viability assay) PMID:34984977
- whi2: whi2delta (deletion, cell growth assay) PMID:37787768
- wis1: wis1delta (deletion, cell viability assay) PMID:34984977
- wpl1: wpl1delta (deletion, cell growth assay) PMID:37787768
- wsc1: wsc1delta (deletion, cell growth assay) PMID:37787768
- wss1: wss1delta (deletion, cell growth assay) PMID:37787768
- wtf10: wtf10delta (deletion, cell growth assay) PMID:37787768
- wtf11: wtf11delta (deletion, cell growth assay) PMID:37787768
- wtf20: wtf20delta (deletion, cell growth assay) PMID:37787768
- wtf21: wtf21delta (deletion, cell growth assay) PMID:37787768
- wtf23 (wtf meiotic drive antidote Wtf23;wtf meiotic drive poison Wtf23): wtf23delta (deletion, cell growth assay) PMID:37787768
- wtf5: wtf5delta (deletion, cell growth assay) PMID:37787768
- wwm1: wwm1delta (deletion, cell growth assay) PMID:37787768
- wwm2: wwm2delta (deletion, cell growth assay) PMID:37787768
- wwm3: wwm3delta (deletion, cell growth assay) PMID:37787768
- xan1: xan1delta (deletion, cell growth assay) PMID:37787768
- xdj1: xdj1delta (deletion, cell growth assay) PMID:37787768
- xks1: xks1delta (deletion, cell growth assay) PMID:37787768
- xrc4: xrc4delta (deletion, cell growth assay) PMID:37787768
- yaf9: yaf9delta (deletion, cell growth assay) PMID:37787768
- yea6: yea6delta (deletion, cell growth assay) PMID:37787768
- yfh7: yfh7delta (deletion, cell growth assay) PMID:37787768
- yhb1 (nitric oxide dioxygenase): yhb1delta (deletion, cell growth assay) PMID:37787768
- yhm2: yhm2delta (deletion, cell growth assay) PMID:37787768
- yih1 (protein Yih1): yih1delta (deletion, cell growth assay) PMID:37787768
- ymc1 (transporter Ymc1): ymc1delta (deletion, cell growth assay) PMID:37787768
- yme2: yme2delta (deletion, cell growth assay) PMID:37787768
- yox1: yox1delta (deletion, cell growth assay) PMID:37787768
- ypa1: ypa1delta (deletion, cell growth assay) PMID:37787768
- yps1: yps1delta (deletion, cell growth assay) PMID:37787768
- ypt7: ypt7delta (deletion, cell growth assay) PMID:37787768
- ypt71 (GTPase Ypt71): ypt71delta (deletion, cell growth assay) PMID:37787768
- ysp2: ysp2delta (deletion, cell growth assay) PMID:37787768
- yta12: yta12delta (deletion, cell growth assay) PMID:37787768
- zhf1: zhf1delta (deletion, cell growth assay) PMID:37787768
- zip1: zip1delta (deletion, cell growth assay) PMID:37787768
- zip2: zip2delta (deletion, cell growth assay) PMID:37787768
- zip3: zip3delta (deletion, cell growth assay) PMID:37787768
- zrg17: zrg17delta (deletion, cell growth assay) PMID:37787768
- zym1: zym1delta (deletion, cell growth assay) PMID:37787768

Phenotype: resistance to egtazic acid
An increased chemical resistance phenotype observed in the vegetative growth phase of the life cycle in which cells grow in the presence of a higher concentration of egtazic acid than normal.
Identifier: FYPO:0009038
Synonyms: resistance to egtazic acid during vegetative growth; resistant to egtazic acid
Parent terms: is a increased resistance to chemical during vegetative growth
